# damaged DNA binding

Organism: Arabidopsis thaliana
Source: Gene Ontology annotations
Aspect: molecular function
Evidence codes: IBA biological aspect of ancestor; IDA direct assay; IEA electronic annotation; IMP mutant phenotype

Binding to damaged DNA.

Genes annotated directly (6):
- MSH6 (MUTS homolog 6): enables, IDA PMID:10852942
- MSH2 (MUTS homolog 2): enables, IDA PMID:10852942
- MSH3 (homolog of DNA mismatch repair protein MSH3): enables, IDA PMID:10852942
- ERCC1 (nucleotide repair protein): enables, IEA; IBA
- DDB2 (damaged DNA binding 2): contributes to, IBA | enables, IEA
- AT1G29850 (double-stranded DNA-binding family protein): enables, IMP PMID:26884483

Genes annotated directly: enables, IBA (18):
AT1G19025, AT1G52950, AT2G05642, AT2G45700, AT4G19130, BARD1, BRCA1, GR1, MIM, NBS1, RPA1A, RPA70B, RPA70C, RPA70D, SMC6A, SNM1, UVH1, UVH6

Genes annotated directly: enables, IEA (18):
AT1G19480, RAD23D, AT1G49980, RAD23B, RAD23C, AT5G50340, RAD4, POLH, KU70, AT3G50880, ATXRCC1, AT5G16090, AT1G75230, MMH-1, RAD23A, REV1, KU80, OGG1

Further genes annotated to more specific terms (2):
APTX, AT4G12740

Identifier: GO:0003684
Parent terms: is a DNA binding
Child terms with annotated genes: alkylated DNA binding (2); oxidized DNA binding (1); single-strand break-containing DNA binding (1)
